Disease: 46,XY gonadal dysgenesis with minifascicular neuropathy
Species: Xenopus tropicalis
Database: Alliance of Genome Resources disease annotations
Description: A gonadal dysgenesis that characterized by minifascicular neuropathy and that has material basis in mutation in the desert hedgehog gene (DHH).
Identifier: DOID:0051055
Synonyms: 46,XY Partial Gonadal Dysgenesis, with Minifascicular Neuropathy; GDMN
Parent terms: is a polyneuropathy; is a 46,XY complete gonadal dysgenesis
Evidence codes: IEA electronic annotation

Associated genes (1):
- dhh (desert hedgehog): implicated via orthology, IEA based on DHH (Hsa)
